Organism: Homo sapiens
Source: miEAA, miRPathDB GO Biological process mature

microRNAs (1):
hsa-miR-376c-3p

microRNA set: pigment granule transport
